Organism: Rattus norvegicus
Source: Rat Genome Database disease ontology annotations
Evidence codes: IEP expression pattern

Genes annotated directly (1):
- Gsr (glutathione-disulfide reductase): IEP PMID:19107871

Disease: hemorrhagic cystitis
A cystitis that is characterized by dysuria, hematuria and hemorrhage located in the lower urinary tract.
Identifier: DOID:0050859
Parent terms: is a cystitis
